# diabetic macular edema

Organism: Homo sapiens
Source: Harmonizome dataset DISEASES Text-mining Gene-Disease Association Evidence Scores
Set type: disease
Association: gene-disease associations from automated text-mining of biomedical literature
Measurement: association by text-mining

Genes (68):
- VEGFA (vascular endothelial growth factor A)
- SGF29 (SAGA complex associated factor 29)
- CEP135 (centrosomal protein 135)
- ZMYM5 (zinc finger MYM-type containing 5)
- OCLN (occludin)
- MGST1 (microsomal glutathione S-transferase 1)
- PLVAP (plasmalemma vesicle associated protein)
- CALCR (calcitonin receptor)
- DDIT4 (DNA damage inducible transcript 4)
- INS (insulin)
- HEYL (hes related family bHLH transcription factor with YRPW motif like)
- TRIP11 (thyroid hormone receptor interactor 11)
- SLC17A5 (solute carrier family 17 member 5)
- C1orf167 (chromosome 1 open reading frame 167)
- AOC3 (amine oxidase copper containing 3)
- NPY2R (neuropeptide Y receptor Y2)
- CCL2 (C-C motif chemokine ligand 2)
- KLKB1 (kallikrein B1)
- BTC (betacellulin)
- SYCN (syncollin)
- CLDN1 (claudin 1)
- IL6 (interleukin 6)
- SLC6A6 (solute carrier family 6 member 6)
- CLDN7 (claudin 7)
- ICAM1 (intercellular adhesion molecule 1)
- FLT1 (fms related receptor tyrosine kinase 1)
- HPX (hemopexin)
- CASP14 (caspase 14)
- DMRTA1 (DMRT like family A1)
- ABL2 (ABL proto-oncogene 2, non-receptor tyrosine kinase)
- PGF (placental growth factor)
- CSH1 (chorionic somatomammotropin hormone 1)
- TJP1 (tight junction protein 1)
- CSH2 (chorionic somatomammotropin hormone 2)
- CXCL10 (C-X-C motif chemokine ligand 10)
- NKX6-2 (NK6 homeobox 2)
- RING1 (ring finger protein 1)
- NADK (NAD kinase)
- CDH5 (cadherin 5)
- EFNA5 (ephrin A5)
- SST (somatostatin)
- ARHGEF16 (Rho guanine nucleotide exchange factor 16)
- SCNN1A (sodium channel epithelial 1 subunit alpha)
- BDKRB1 (bradykinin receptor B1)
- NDUFS2 (NADH:ubiquinone oxidoreductase core subunit S2)
- CXCL8 (C-X-C motif chemokine ligand 8)
- F12 (coagulation factor XII)
- APOA4 (apolipoprotein A4)
- KCNJ10 (potassium inwardly rectifying channel subfamily J member 10)
- BDKRB2 (bradykinin receptor B2)
- NDP (norrin cystine knot growth factor NDP)
- VEGFB (vascular endothelial growth factor B)
- LAMA3 (laminin subunit alpha 3)
- CCN1 (cellular communication network factor 1)
- FGF2 (fibroblast growth factor 2)
- ALB (albumin)
- CA1 (carbonic anhydrase 1)
- CLDN5 (claudin 5)
- CCL3 (C-C motif chemokine ligand 3)
- CXCL5 (C-X-C motif chemokine ligand 5)
- FGF1 (fibroblast growth factor 1)
- AKR1B1 (aldo-keto reductase family 1 member B)
- HLA-DMA (major histocompatibility complex, class II, DM alpha)
- PPARG (peroxisome proliferator activated receptor gamma)
- KLK1 (kallikrein 1)
- CREM (cAMP responsive element modulator)
- IGF1 (insulin like growth factor 1)
- ACE (angiotensin I converting enzyme)
